cellular response to interleukin-1
Mus musculus, Gene Ontology annotations

Any process that results in a change in state or activity of a cell (in terms of movement, secretion, enzyme production, gene expression, etc.) as a result of an interleukin-1 stimulus.

Identifier: GO:0071347
Synonyms: cellular response to IL-1
Parent terms: is a response to interleukin-1; is a cellular response to cytokine stimulus
Child terms with annotated genes: interleukin-1-mediated signaling pathway (27)
Aspect: biological process
Evidence codes: IDA direct assay; IEA electronic annotation; IMP mutant phenotype; ISO sequence orthology; ISS sequence or structural similarity; TAS traceable author statement

Genes annotated directly (18):
- Nr1d1 (nuclear receptor subfamily 1, group D, member 1): involved in, IDA PMID:29533925
- Zc3h12a (zinc finger CCCH type containing 12A): involved in, TAS PMID:26255671
- Rc3h1 (RING CCCH (C3H) domains 1): involved in, TAS PMID:26255671
- Cfl1 (cofilin 1, non-muscle): involved in, ISO; IEA
- Rbmxl1 (RNA binding motif protein, X-linked like-1): involved in, ISS; ISO
- Yy1 (YY1 transcription factor): involved in, ISO; IEA
- Saa3 (serum amyloid A 3): acts upstream of or within, IDA PMID:7959007
- Dab2ip (disabled 2 interacting protein): involved in, IDA PMID:19948740; IEA; ISO
- Acod1 (aconitate decarboxylase 1): involved in, IDA PMID:19014335
- Upf1 (UPF1 RNA helicase and ATPase): involved in, ISS
- Ptgis (prostaglandin I2 (prostacyclin) synthase): involved in, ISS; IEA
- Ccl2 (C-C motif chemokine ligand 2): involved in, IDA PMID:14662900; IEA
- Il6 (interleukin 6): acts upstream of or within, IDA PMID:19955433 | involved in, IEA
- Rora (RAR-related orphan receptor alpha): acts upstream of or within, IDA PMID:19955433
- Cebpb (CCAAT/enhancer binding protein beta): involved in, ISO; IEA
- Map2k7 (mitogen-activated protein kinase kinase 7): involved in, IMP PMID:9405446
- Il17a (interleukin 17A): acts upstream of or within, IDA (occurs in T-helper 17 cell) PMID:19666510
- Tank (TRAF family member-associated Nf-kappa B activator): involved in, ISS; ISO

Genes annotated directly: involved in, IEA; ISO (9):
Adamts12, Adamts7, Ankrd1, Hif1a, Hyal3, Mapk11, Mapk13, Pycard, Rela

Genes annotated directly: involved in, IEA (18):
Actr3 Camp Ccl5 Cxcl2 Edn1 Fgb Has2 Hes1 Hspa9 Inhbb Klf2 Kmo Lcn2 Mmp2 Nkx3-1 Pck1 Sfrp1 Sox9

Genes annotated directly: involved in, ISO (10):
Cd47, Ep300, Fn1, Gm7324, Irf1, Mylk3, Nfkb1, Rbmx, Serpine1, Sirpa

Genes annotated directly: involved in, ISS; IEA; ISO (4):
Cactin, Hyal1, Hyal2, Usp10

Further genes annotated to more specific terms (26):
Casp1 Egr1 Gsdmd Ikbkb Il1b Il1r1 Il1rap Il1rl2 Irak1 Irak2 Irak3 Irak4 Map3k7 Mapk3 Myd88 Nek7 Nfkbia Nlrp3 Nlrp6 Plcb1 Rps6ka4 Rps6ka5 St18 Tnip2 Tollip
Traf6
